# GO0034605 cellular response to heat

Organism: Mus musculus
Source: miEAA, miRWalk GO mature

microRNAs (10):
- mmu-let-7b-5p
- mmu-miR-17-5p
- mmu-miR-297a-5p
- mmu-miR-301b-3p
- mmu-miR-30e-5p
- mmu-miR-324-3p
- mmu-miR-340-5p
- mmu-miR-541-5p
- mmu-miR-7b-5p
- mmu-miR-9-5p
